# regulation of substrate adhesion-dependent cell spreading (GO:1900024)

Organism: Mus musculus
Source: miEAA, GO Annotations indirect mature

microRNAs (7):
mmu-miR-743a-3p, mmu-miR-465c-3p, mmu-miR-1958, mmu-miR-465b-3p, mmu-miR-743b-3p, mmu-miR-7a-5p, mmu-miR-465a-3p
